# positive regulation of Schwann cell differentiation

Organism: Rattus norvegicus
Source: Gene Ontology annotations
Aspect: biological process
Evidence codes: IMP mutant phenotype; ISO sequence orthology; ISS sequence or structural similarity

Any process that activates or increases the frequency, rate or extent of Schwann cell differentiation.

Genes annotated directly (4):
- Bag1 (BAG cochaperone 1): involved in, IMP PMID:23108487
- Egr2 (early growth response 2): involved in, ISS; ISO
- Dicer1 (dicer 1 ribonuclease III): involved in, ISO
- Rela (RELA proto-oncogene, NF-kB subunit): involved in, IMP PMID:18385332

Identifier: GO:0014040
Synonyms: up regulation of Schwann cell differentiation; up-regulation of Schwann cell differentiation; upregulation of Schwann cell differentiation
Parent terms: is a regulation of Schwann cell differentiation; is a positive regulation of glial cell differentiation
Regulates: positively regulates Schwann cell differentiation
